transition metal ion transmembrane transporter activity (GO:0046915)
Mus musculus, miEAA, GO Annotations indirect mature

microRNAs (19):
mmu-miR-212-3p, mmu-miR-466f-3p, mmu-miR-466i-3p, mmu-miR-1193-5p, mmu-miR-804, mmu-miR-582-5p, mmu-miR-379-5p, mmu-miR-669f-3p, mmu-miR-1839-5p, mmu-miR-362-3p, mmu-miR-15a-5p, mmu-miR-3097-3p, mmu-miR-467f, mmu-miR-329-3p, mmu-miR-132-3p, mmu-miR-298-5p, mmu-miR-1967, mmu-miR-709, mmu-miR-717
